Organism: Mus musculus
Source: Gene Ontology annotations
Aspect: biological process
Evidence codes: IEA electronic annotation; ISO sequence orthology; ISS sequence or structural similarity

Genes annotated directly (2):
- Tk1: involved in, ISS; IEA; ISO
- Tk2: involved in, ISO

Further genes annotated to more specific terms (4):
- Cdk1 (cyclin dependent kinase 1)
- Dpyd (dihydropyrimidine dehydrogenase)
- Dtymk (deoxythymidylate kinase)
- Fzr1 (fizzy and cell division cycle 20 related 1)

GO term: thymidine metabolic process
The chemical reactions and pathways involving thymidine, deoxyribosylthymine thymine 2-deoxyriboside, a deoxynucleoside very widely distributed but occurring almost entirely as phosphoric esters in deoxynucleotides and deoxyribonucleic acid, DNA.
Identifier: GO:0046104
Synonyms: deoxyribosylthymine metabolic process; deoxyribosylthymine metabolism; thymidine metabolism
Parent terms: is a pyrimidine deoxyribonucleoside metabolic process
Child terms with annotated genes: thymidine catabolic process (1); thymidine biosynthetic process (4)
